# NCAM1 interactions

Organism: Homo sapiens
Source: miEAA, miRPathDB Reactome mature

microRNAs (6):
- hsa-miR-302d-5p
- hsa-miR-208a-3p
- hsa-miR-542-3p
- hsa-miR-29b-3p
- hsa-miR-302b-5p
- hsa-miR-208b-3p
